# Charcot-Marie-Tooth disease type 1A

Organism: Homo sapiens
Source: Alliance of Genome Resources disease annotations
Evidence codes: IAGP association of genotype and phenotype; IEA electronic annotation

A Charcot-Marie-Tooth disease type 1 that has material basis in duplication of, or mutation in, the gene encoding peripheral myelin protein-22 (PMP22).

Associated genes (1):
- PMP22 (peripheral myelin protein 22): implicated, IAGP | implicated via orthology, IEA based on Pmp22 (Mmu)

Identifier: DOID:0110148
Synonyms: Charcot-Marie-Tooth disease, autosomal dominant, with focally folded myelin sheaths, type 1A; Charcot-Marie-Tooth disease, demyelinating, type 1A; Charcot-Marie-Tooth disease, type 1A, with focally folded myelin sheaths; Charcot Marie Tooth disease, type IA; Charcot Marie Tooth neuropathy, type 1A; CMT1A
Parent terms: is a Charcot-Marie-Tooth disease type 1; is a autosomal dominant disease
